microRNA set: negative regulation of synaptic transmission (GO:0050805)
Species: Rattus norvegicus
Database: miEAA, GO Annotations indirect mature

microRNAs (3):
- rno-miR-30e-5p
- rno-miR-203a-3p
- rno-miR-9a-5p
